# RPS3A

Organism: Homo sapiens
Source: Harmonizome dataset Pathway Commons Protein-Protein Interactions
Set type: interacting protein
Association: protein-protein associations from low-throughput or high-throughput protein-protein interaction data
Measurement: association by data aggregation

ribosomal protein S3A. Ribosomes, the organelles that catalyze protein synthesis, consist of a small 40S subunit and a large 60S subunit. Together these subunits are composed of 4 RNA species and approximately 80 structurally distinct proteins. This gene encodes a ribosomal protein that is a component of the 40S subunit. The protein belongs to the S3AE family of ribosomal proteins. It is located in the cytoplasm. Disruption of the gene encoding rat ribosomal protein S3a, also named v-fos transformation effector protein, in v-fos-transformed rat cells results in reversion of the transformed phenotype. This gene is co-transcribed with the U73A and U73B small nucleolar RNA genes, which are located in its fourth and third introns, respectively. As is typical for genes encoding ribosomal proteins, there are multiple processed pseudogenes of this gene dispersed through the genome. Alternatively spliced transcript variants have been found for this gene. [provided by RefSeq, May 2012] (NCBI Entrez Gene Database, 6189)

Genes (1996):
A1CF, AAK1, AARS1, ABCD3, ABCE1, ABCF1, ABHD12, ABLIM1, ABLIM3, ABT1, ACACA, ACAT1, ACLY, ACO2, ACOT8, ACOT9, ACOX1, ACP1, ACSL5, ACSM3, ACTA1, ACTA2, ACTB, ACTBL2, ACTC1,
ACTG1, ACTG2, ACTL6A, ACTN1, ACTN4, ACTR1B, ACTR2, ACTR3, ADAMTSL4, ADAR, ADCY5, ADD1, ADD3, ADK, AFDN, AFG3L2, AGBL1, AGK, AGO1, AGO2, AGO3, AGO4, AGRN, AHNAK, AIFM1,
AIMP1, AIMP2, AK2, AKAP1, AKAP8, AKAP8L, AKR7A2, ALB, ALDH18A1, ALDH3A2, ALDH8A1, ALDOA, ALG1, ALKBH2, ALKBH5, ALKBH7, ALYREF, AMOTL1, ANKHD1, ANKRD17, ANKRD30B, ANP32A, ANP32B, ANXA1, ANXA2,
ANXA6, AP1G2, AP2A1, AP2A2, AP2B1, AP2M1, AP2S1, AP3B1, AP3B2, AP3D1, APEX1, API5, APLF, APLP1, APOB, APOBEC3C, APOE, APRT, APTX, AQR, ARCN1, ARF1, ARF4, ARF5, ARFGEF2,
ARG1, ARHGAP17, ARHGAP21, ARHGEF11, ARHGEF12, ARHGEF2, ARHGEF6, ARID1A, ARID3A, ARID3B, ARL2, ARL8A, ARPC1A, ARPC2, ARPC3, ARPC4, ARPC5, ARPC5L, ARR3, ARRB1, ARRB2, ARSB, ASAH1, ASCC2, ASCC3,
ASF1A, ASF1B, ASPH, ATAD3A, ATAD3B, ATF2, ATF7IP, ATIC, ATP1A1, ATP1B3, ATP2A2, ATP5F1A, ATP5F1B, ATP5F1C, ATP5F1D, ATP5ME, ATP5MF, ATP5MG, ATP5MK, ATP5PB, ATP5PD, ATP5PF, ATP5PO, ATP9A, ATR,
ATXN10, ATXN2L, AUH, AUP1, AURKA, AURKB, AZI2, BAG2, BANF1, BAX, BCAP31, BCAS2, BCLAF1, BLVRB, BMP2K, BMS1, BOLA2, BPIFC, BRI3BP, BSG, BSN, BUB3, BUD23, BUD31, BYSL,
BZW1, C19orf53, C1QBP, C3, CACYBP, CAD, CALCOCO2, CALD1, CALM1, CALML5, CALR, CAMK1D, CAMK2D, CAMK2G, CAMKK2, CAMSAP3, CAND1, CANX, CAPN1, CAPNS1, CAPRIN1, CAPZA1, CAPZA2, CAPZB, CAT,
CAVIN1, CAVIN3, CBL, CBLB, CBR1, CBX3, CBX5, CCAR1, CCDC124, CCDC47, CCDC50, CCDC59, CCDC85C, CCDC86, CCDC88C, CCM2L, CCNT1, CCT2, CCT3, CCT4, CCT5, CCT6A, CCT7, CCT8, CD2AP,
CD4, CD59, CD81, CDA, CDC42, CDC5L, CDH1, CDIPT, CDK1, CDK13, CDK2, CDK2AP1, CDK3, CDK4, CDK7, CDKN2AIP, CDYL, CELF1, CELF2, CENPF, CENPV, CEP250, CEP57, CEP76, CEPT1,
CFAP410, CFL1, CFL2, CHCHD1, CHCHD3, CHCHD6, CHD3, CHD4, CHERP, CHLSN, CHMP2A, CHMP4B, CHN1, CHP1, CHTF18, CHUK, CIRBP, CKAP4, CKAP5, CKB, CLIC1, CLNS1A, CLPB, CLPP, CLPX,
CLTA, CLTB, CLTC, CMAS, CMSS1, CMYA5, CNBP, CNGA3, CNOT1, CNP, COA5, COASY, COBLL1, COL17A1, COL8A1, COLGALT1, COPA, COPB1, COPB2, COPE, COPG2, COPRS, COPS5, COQ8A, CORO1B,
CORO1C, COX17, COX4I1, COX5A, COX6C, COXFA4, CPA1, CPNE1, CPSF1, CPSF2, CPSF3, CPSF6, CPSF7, CPT1A, CPT2, CREB3, CRKL, CRYBG1, CSDE1, CSE1L, CSN2, CSNK1A1, CSNK1A1L, CSNK2A1, CSNK2B,
CSTF1, CSTF2, CSTF3, CSTPP1, CTCF, CTNNA1, CTNND1, CTPS1, CTSD, CTSH, CTTN, CUL1, CUL2, CUL3, CUL5, CWF19L1, CWF19L2, CYB5B, CYB5R3, CYCS, CYFIP1, CYFIP2, DAD1, DAP3, DAPK3,
DARS1, DARS2, DAZAP1, DBN1, DBR1, DBT, DCD, DCUN1D1, DCXR, DDB1, DDB2, DDIT3, DDOST, DDR1, DDRGK1, DDX1, DDX17, DDX18, DDX20, DDX21, DDX23, DDX27, DDX28, DDX39A, DDX39B,
DDX3X, DDX3Y, DDX42, DDX46, DDX47, DDX5, DDX50, DDX54, DDX55, DDX56, DDX6, DECR1, DECR2, DEK, DGKE, DGKG, DGKZ, DHCR24, DHCR7, DHRS2, DHRS7, DHRS7B, DHX15, DHX16, DHX30,
DHX36, DHX38, DHX8, DHX9, DIAPH1, DICER1, DIMT1, DIS3, DIS3L2, DKC1, DLAT, DLD, DLST, DLX4, DNAH1, DNAH2, DNAJA1, DNAJA2, DNAJA4, DNAJB1, DNAJB11, DNAJB5, DNAJB6, DNAJC10, DNAJC11,
DNAJC13, DNAJC7, DNAJC9, DNM1, DNM2, DNMT1, DPM1, DPM3, DPY30, DRG1, DSC1, DSG1, DSP, DST, DTYMK, DUS3L, DUT, DYNC1H1, DYNC1I2, DYNC1LI1, DYNC1LI2, DYNC2H1, DYNLL1, EBNA1BP2, ECPAS,
EDC4, EDEM2, EEA1, EEF1A1, EEF1A1P5, EEF1A2, EEF1B2, EEF1D, EEF1E1, EEF1G, EEF2, EFTUD2, EGFR, EHHADH, EHMT2, EIF1AX, EIF1B, EIF2AK2, EIF2AK4, EIF2S1, EIF2S2, EIF2S3, EIF3A, EIF3B, EIF3C,
EIF3CL, EIF3D, EIF3E, EIF3F, EIF3G, EIF3H, EIF3I, EIF3K, EIF3L, EIF3M, EIF4A1, EIF4A2, EIF4A3, EIF4B, EIF4E, EIF4G1, EIF4G2, EIF4G3, EIF4H, EIF5, EIF5B, ELAVL1, ELOB, ELOC, EMD,
EMG1, EML4, ENO1, EP400, EPB41, EPB41L1, EPB41L2, EPB41L3, EPB41L5, EPHX1, EPN1, EPPK1, EPRS1, EPS15, EPS15L1, ERH, ERI1, ERLIN1, ERLIN2, ESD, ESF1, ESR1, ESRP2, ESYT1, ESYT2,
ETF1, EWSR1, EXOSC10, EXOSC4, EXOSC5, EXOSC6, EXOSC7, EXOSC9, EZR, FAM120A, FAM162A, FAM186B, FANCC, FANCD2, FANCI, FAR1, FARP1, FARSA, FARSB, FASN, FASTKD2, FAU, FBL, FBXL13, FBXO22,
FCF1, FEN1, FER, FERMT3, FGFBP1, FHOD1, FIP1L1, FKBP4, FKBP8, FLG2, FLII, FLNA, FLNB, FLNC, FLOT1, FMR1, FN1, FOXK1, FSCN1, FTSJ1, FTSJ3, FUBP1, FUBP3, FUS, FXR1,
FXR2, G3BP1, G3BP2, GAK, GALK1, GANAB, GAPDH, GAR1, GART, GCN1, GDF15, GEMIN2, GEMIN4, GEMIN5, GFAP, GH1, GID8, GIGYF1, GLRX3, GLUD1, GLYR1, GMFB, GMPS, GNAI2, GNAI3,
GNB1, GNB1L, GNB2, GNB3, GNB4, GNL2, GNL3, GOLGA2, GOLGA7, GOLGB1, GP1BB, GPATCH4, GPKOW, GPRC5A, GRB2, GRB7, GRPEL1, GRSF1, GRWD1, GSK3A, GSK3B, GSN, GSTK1, GSTM1, GSTM3,
GSTP1, GTF2B, GTF2E1, GTF2E2, GTF2I, GTF3C1, GTF3C2, GTF3C3, GTF3C4, GTF3C5, GTPBP1, GTPBP10, GTPBP4, GUF1, GVINP1, GYS1, H1-0, H1-1, H1-10, H1-2, H1-3, H1-4, H1-5, H2AC12, H2AC13,
H2AC14, H2AC19, H2AC20, H2AC21, H2AC25, H2AC4, H2AC6, H2AC7, H2AJ, H2AX, H2BC1, H2BC11, H2BC12, H2BC12L, H2BC13, H2BC14, H2BC15, H2BC17, H2BC18, H2BC21, H2BC26, H2BC3, H2BC5, H2BC7, H2BC9,
H3-3A, H3-4, H3C15, H3C2, H4C6, HACD3, HADHA, HADHB, HARS1, HARS2, HAX1, HBA2, HBE1, HBG1, HBG2, HBZ, HDAC1, HDAC2, HDAC5, HDAC6, HDLBP, HEATR1, HEBP1, HELLS, HEXIM1,
HEXIM2, HGS, HIP1, HIP1R, HK1, HK2, HKDC1, HM13, HMGA1, HMGA2, HMGB1, HMGB2, HMGB3, HNF4A, HNRNPA0, HNRNPA1, HNRNPA1L2, HNRNPA2B1, HNRNPA3, HNRNPAB, HNRNPC, HNRNPCL1, HNRNPD, HNRNPDL, HNRNPF,
HNRNPH1, HNRNPH2, HNRNPH3, HNRNPK, HNRNPL, HNRNPLL, HNRNPM, HNRNPR, HNRNPU, HNRNPUL1, HNRNPUL2, HP1BP3, HPSE, HRNR, HS2ST1, HSD17B10, HSD17B12, HSD17B4, HSDL2, HSP90AA1, HSP90AB1, HSP90B1, HSPA1B, HSPA1L, HSPA4,
HSPA5, HSPA6, HSPA8, HSPA9, HSPB1, HSPBP1, HSPD1, HSPE1, HSPH1, HTATSF1, HTR7, HTRA1, IARS1, IARS2, ICAM1, IDS, IFI16, IGF2BP1, IGF2BP2, IGF2BP3, IGF2R, IGHA1, IGHG1, IGKC, IGSF8,
IK, IKBKE, IKBKG, ILF2, ILF3, IMMT, IMP3, IMPDH2, INPPL1, INTS1, INTS3, IPO5, IPO7, IPO8, IQCH, IQGAP1, IQGAP2, IQGAP3, IRAK1, IRS4, ISG20L2, IST1, ISY1, ITGA4, ITGA5,
ITGB4, ITPR3, ITSN2, JAK1, JUP, KARS1, KCNAB1, KCNAB2, KCTD12, KHDRBS1, KHSRP, KIDINS220, KIF26A, KIF2A, KIF2C, KIFC1, KLB, KMT5C, KPNA2, KPNB1, KRR1, KRT1, KRT10, KRT13, KRT14,
KRT15, KRT16, KRT17, KRT18, KRT19, KRT2, KRT4, KRT5, KRT6A, KRT6B, KRT7, KRT73, KRT77, KRT78, KRT8, KRT80, KRT9, KRTCAP2, KTN1, LACTB, LAD1, LAMA5, LAMB2, LAMP1, LARP1,
LARP1B, LARP4, LARP4B, LARS1, LAS1L, LBR, LCK, LDHA, LDHAL6A, LDHB, LEO1, LETM1, LGALS1, LGALS3BP, LGALS7B, LIG3, LIMA1, LIN28A, LIN28B, LIN7C, LLGL2, LLPH, LMAN1, LMAN2, LMNA,
LMNB1, LMO7, LONP1, LRP11, LRP1B, LRP4, LRPPRC, LRRC47, LRRC59, LRRFIP2, LRRK2, LSG1, LSM1, LSM12, LSM14A, LSM14B, LSM2, LSM3, LSM6, LSM7, LUC7L, LUC7L2, LUC7L3, LUZP1, LUZP2,
LYAR, LYPLA1, LYPLA2, LYPLAL1, LYZ, M6PR, MACF1, MACROD1, MACROH2A1, MAD2L1, MAGEB2, MAGED1, MAGED2, MAGT1, MAIP1, MAP1B, MAP1S, MAP3K1, MAP3K11, MAP3K14, MAP3K7, MAP4, MAP4K4, MAPK1, MAPK14,
MAPK8, MAPKAP1, MAPKAPK2, MAPRE1, MARCKS, MARCKSL1, MARK1, MARK2, MARK3, MARK4, MARS1, MAT2A, MATR3, MBNL1, MCC, MCCC1, MCCC2, MCF2L, MCM2, MCM3, MCM4, MCM5, MCM7, MDH1, MDN1,
ME2, MED1, MELK, MEMO1, MET, METTL1, METTL16, METTL17, MFAP2, MFAP4, MGME1, MICU1, MICU2, MIDEAS, MIF, MKI67, MLEC, MLF2, MLLT11, MLST8, MME, MMS19, MOB1A, MOGS, MORF4L2,
MOV10, MPDU1, MPG, MPHOSPH10, MPO, MPRIP, MRE11, MRM1, MRPL11, MRPL12, MRPL15, MRPL16, MRPL18, MRPL19, MRPL22, MRPL23, MRPL40, MRPL41, MRPL43, MRPL48, MRPL9, MRPS11, MRPS12, MRPS14, MRPS15,
MRPS16, MRPS17, MRPS18B, MRPS18C, MRPS2, MRPS22, MRPS23, MRPS26, MRPS27, MRPS28, MRPS31, MRPS34, MRPS35, MRPS5, MRPS7, MRPS9, MRTO4, MSH2, MSH3, MSH5, MSH6, MSI2, MTA2, MTDH, MTFMT,
MTHFD1, MTHFD1L, MTHFD2, MTOR, MTREX, MVP, MYBBP1A, MYCBP, MYG1, MYH1, MYH10, MYH14, MYH9, MYL1, MYL12A, MYL12B, MYL6, MYL6B, MYLK2, MYO18A, MYO1A, MYO1B, MYO1C, MYO1D, MYO3B,
MYO6, MYOCD, NAA10, NAA15, NAA38, NACA, NANS, NAP1L1, NAPA, NARS1, NARS2, NAT1, NAT10, NCAPD3, NCCRP1, NCLN, NDUFA13, NDUFA2, NDUFA5, NDUFA8, NDUFAF3, NDUFAF4, NDUFB4, NDUFS1, NDUFS3,
NDUFS7, NEDD1, NEDD4, NEDD8, NELFA, NELFB, NELFCD, NELFE, NENF, NEXN, NFATC2IP, NFKB2, NFX1, NIP7, NIPSNAP1, NIPSNAP2, NKTR, NME1, NME2, NMT1, NOA1, NOB1, NOC2L, NOC3L, NOC4L,
NOL7, NOLC1, NOM1, NOMO2, NOMO3, NONO, NOP10, NOP14, NOP16, NOP2, NOP53, NOP56, NOP58, NOP9, NOS2, NPLOC4, NPM1, NQO1, NQO2, NSRP1, NSUN2, NSUN4, NTPCR, NUAK1, NUCLEOLIN,
NUDC, NUDT1, NUDT16, NUDT21, NUFIP2, NUMA1, NUP107, NUP133, NUP153, NUP155, NUP160, NUP188, NUP205, NUP210, NUP214, NUP93, NUSAP1, NXF1, OFD1, OGDH, OSBPL8, P4HA2, P4HB, PABPC1, PABPC3,
PABPC4, PABPN1, PAFAH1B3, PAICS, PAIP1, PAK1IP1, PAK5, PAN2, PARN, PARP1, PATL1, PATZ1, PAWR, PBXIP1, PC, PCBP1, PCBP2, PCCA, PCCB, PCK1, PCM1, PCMT1, PCNA, PCYOX1, PDCD10,
PDCD6, PDCD6IP, PDE4D, PDF, PDHA1, PDHB, PDIA4, PDLIM7, PDPK1, PDRG1, PECR, PEG10, PEG3, PELP1, PES1, PFDN2, PFKFB3, PFKL, PFKP, PFN1, PGAM5, PGD, PGK1, PGM3, PGRMC1,
PGRMC2, PHB1, PHB2, PHF3, PHF5A, PHGDH, PHKA2, PI4KA, PICALM, PIGK, PIK3C2A, PIK3R2, PIM1, PIN1, PINX1, PIP4K2A, PKM, PKN1, PKN2, PKP3, PLCD3, PLEC, PLK1, PLOD1, PLOD3,
PLRG1, PLS3, PMVK, PNKD, PNKP, PNN, PNO1, PNP, PNPLA6, POF1B, POLB, POLD1, POLD2, POLD3, POLDIP2, POLDIP3, POLG, POLR1A, POLR1B, POLR1C, POLR1E, POLR1F, POLR1G, POLR2A, POLR2B,
POLR2C, POLR2D, POLR2E, POLR2H, POLR2I, POLR3A, POLR3B, POLR3C, POLR3D, POLR3E, POLR3F, POLRMT, POP1, POP4, POP5, POTEE, POTEF, POTEKP, PPA1, PPIA, PPID, PPIG, PPIH, PPIL1, PPIL4,
PPL, PPM1A, PPM1B, PPM1G, PPP1CA, PPP1CB, PPP1CC, PPP1R10, PPP1R12A, PPP1R9B, PPP2CB, PPP2R1A, PPP2R1B, PPP2R5C, PPP3CA, PPP6C, PPP6R3, PPT1, PPT2, PRDX1, PRDX2, PRDX6, PRKAA1, PRKAA2, PRKAB1,
PRKAB2, PRKACA, PRKAG1, PRKAG2, PRKCA, PRKCD, PRKCI, PRKCSH, PRKDC, PRMT1, PRMT5, PRP4K, PRPF19, PRPF3, PRPF31, PRPF4, PRPF6, PRPF8, PRR5, PRRC2A, PRRC2C, PSAT1, PSIP1, PSMA1, PSMA2,
PSMA4, PSMA6, PSMA7, PSMB1, PSMB2, PSMB4, PSMB5, PSMB6, PSMC1, PSMC2, PSMC3, PSMC4, PSMC5, PSMC6, PSMD1, PSMD11, PSMD12, PSMD13, PSMD2, PSMD3, PSMD4, PSMD5, PSMD6, PSMD9, PSME3,
PSPC1, PTBP1, PTBP3, PTCD1, PTCD3, PTCH2, PTGES3, PTGS2, PTK2B, PTPN11, PTPN23, PTRH1, PTRH2, PTS, PUF60, PUM1, PUM3, PUS1, PUS7, PUS7L, PYCR1, PYCR3, PYGB, PYM1, QARS,
QDPR, QKI, QPCTL, RAB10, RAB11A, RAB11FIP5, RAB14, RAB1A, RAB1B, RAB21, RAB35, RAB5C, RAB6A, RAB7A, RAC1, RAC2, RACGAP1, RACK1, RAD21, RAD23A, RAD50, RAI14, RAMAC, RAN, RANBP1,
RANBP2, RANBP9, RANGAP1, RAP1B, RAP2B, RAPGEF2, RARS1, RARS2, RASAL3, RAVER1, RBBP4, RBBP7, RBM10, RBM12, RBM14, RBM15, RBM17, RBM19, RBM22, RBM26, RBM27, RBM28, RBM3, RBM39, RBM4,
RBM42, RBMX, RCC1, RCC2, RCN1, RCN2, RDX, RECQL, RFC1, RFC2, RFC3, RFC4, RFC5, RFT1, RGS3, RICTOR, RNASEH1, RNF149, RNF2, RNMT, RNPC3, RO60, ROCK1, RPA1, RPA2,
RPA3, RPAP2, RPAP3, RPL10, RPL10A, RPL10L, RPL11, RPL12, RPL13, RPL13A, RPL13AP3, RPL14, RPL15, RPL17, RPL18, RPL18A, RPL19, RPL21, RPL22, RPL23, RPL23A, RPL24, RPL26, RPL26L1, RPL27,
RPL27A, RPL28, RPL29, RPL3, RPL30, RPL31, RPL32, RPL34, RPL35, RPL35A, RPL36, RPL36A, RPL36AL, RPL37, RPL37A, RPL38, RPL4, RPL5, RPL6, RPL7, RPL7A, RPL8, RPLP0, RPLP1, RPLP2,
RPN1, RPN2, RPP30, RPP38, RPS10, RPS10P5, RPS11, RPS12, RPS13, RPS14, RPS15, RPS15A, RPS16, RPS17, RPS18, RPS19, RPS19BP1, RPS2, RPS20, RPS21, RPS23, RPS24, RPS25, RPS26, RPS27,
RPS27A, RPS27L, RPS28, RPS29, RPS3, RPS4X, RPS4Y1, RPS4Y2, RPS5, RPS6, RPS6KA1, RPS6KA3, RPS6KA4, RPS6KA6, RPS7, RPS8, RPS9, RPSA, RPUSD2, RPUSD3, RRBP1, RRP12, RRP1B, RRS1, RSL1D1,
RTCA, RTCB, RTRAF, RUVBL1, RUVBL2, RXRB, S100A10, S100A2, S100A6, S100A7, S100A8, S100A9, SACK1H, SACM1L, SAFB2, SAG, SAMHD1, SAP18, SAR1B, SARS1, SART1, SART3, SCAF11, SCAF4, SCAMP3,
SCAP, SCIN, SCO2, SCRIB, SCYL2, SDAD1, SDC3, SDCBP, SDF4, SDHA, SDHB, SEC11A, SEC11C, SEC13, SEC16A, SEC22B, SEC24C, SEC31A, SEC31B, SEC61A1, SEC61B, SENP3, SEPTIN2, SEPTIN7, SEPTIN9,
SERBP1, SERPINB12, SERPINB4, SERPINH1, SET, SF1, SF3A1, SF3A2, SF3A3, SF3B1, SF3B2, SF3B3, SF3B4, SF3B5, SFN, SFPQ, SFXN1, SGK1, SGPL1, SHC1, SHMT2, SHOC2, SIK2, SIK3, SIRT7,
SKP1, SLC16A1, SLC1A3, SLC1A5, SLC25A1, SLC25A10, SLC25A11, SLC25A12, SLC25A13, SLC25A18, SLC25A22, SLC25A3, SLC25A4, SLC25A5, SLC25A6, SLC27A2, SLC2A1, SLC37A4, SLC3A2, SLC4A5, SLFN5, SLIRP, SLTM, SLX9, SMAD2,
SMAP1, SMARCA4, SMARCA5, SMARCAL1, SMARCC1, SMC2, SMC4, SMCHD1, SMU1, SMURF1, SMURF2, SND1, SNRNP200, SNRNP40, SNRNP70, SNRPA, SNRPA1, SNRPB2, SNRPC, SNRPD1, SNRPD2, SNRPD3, SNRPE, SNRPF, SNU13,
SNX3, SOD2, SOS1, SOX15, SPATS2L, SPCS1, SPCS2, SPCS3, SPECC1, SPECC1L, SPG7, SPIN1, SPIN3, SPINDOC, SPR, SPTAN1, SPTBN1, SPTLC1, SQSTM1, SREK1, SRI, SRM, SRP14, SRP9, SRPK1,
SRPK2, SRPRA, SRPRB, SRRM1, SRRM2, SRRT, SRSF1, SRSF10, SRSF11, SRSF2, SRSF3, SRSF4, SRSF5, SRSF6, SRSF7, SRSF9, SSB, SSBP1, SSR1, SSR3, SSR4, SSRP1, ST13, STAT1, STAT2,
STAT3, STAT5B, STAU1, STIP1, STK10, STK3, STK33, STK38, STK4, STMN1, STOM, STOML2, STON2, STRAP, STRBP, STUB1, SUB1, SUCLA2, SUMO1, SUMO2, SUPT16H, SUPT4H1, SUPT5H, SUPV3L1, SURF4,
SV2A, SVIL, SYK, SYMPK, SYNCRIP, SYNE1, SYNGR1, SYNJ2BP, SYNPO, TAB1, TAF15, TAGLN2, TANK, TAOK2, TARDBP, TARS1, TARS2, TBC1D15, TBK1, TBKBP1, TBL2, TCERG1, TCOF1, TCP1, TDRD5,
TECR, TEX10, TF, TFAM, TFB2M, TFG, TFPI, TFRC, TGM3, THAP11, THBS1, THEM6, THOC1, THOC2, THRAP3, THUMPD1, TIA1, TIAL1, TIMM10, TIMM23, TIMM50, TJP1, TJP2, TLN1, TM9SF2,
TMED10, TMED2, TMED9, TMEM109, TMEM205, TMEM214, TMEM33, TMOD3, TMPO, TMX1, TNIK, TNK1, TNK2, TNKS, TNPO1, TNPO2, TNPO3, TNRC6A, TNRC6B, TNS2, TOE1, TOMM22, TOMM34, TOMM70, TOP1,
TOP2A, TOP2B, TOP3A, TOR1AIP1, TOX4, TP53, TP53BP1, TPI1, TPM1, TPM2, TPM3, TPM4, TPR, TRA2B, TRAF6, TRAP1, TRIM21, TRIM25, TRIM28, TRIM29, TRIM56, TRIP12, TRMT112, TRMT2A, TRMT6,
TRMT61A, TRMT61B, TRPV4, TSLIG2, TSLIG3A, TSLIG3B, TSLIG3C, TSN, TSR1, TTC1, TTC9C, TTLL12, TTN, TUBA1A, TUBA1B, TUBA1C, TUBA3C, TUBA4A, TUBA8, TUBB, TUBB1, TUBB2A, TUBB3, TUBB4A, TUBB4B,
TUBB6, TUBG1, TUBGCP4, TUFM, TUT4, TXN, TYMS, U2AF1, U2AF2, U2SURP, UACA, UBA1, UBA52, UBAP2L, UBB, UBC, UBD, UBE2C, UBE2M, UBE2NL, UBE3C, UBL4A, UBL5, UBR4, UBR5,
UBTF, UCK2, UFL1, UGDH, UHRF1, ULK3, UNC45A, UPF1, UQCRC1, UQCRC2, URI1, USP10, USP39, USP7, UTP14A, UTP18, UTP23, UTP3, UTRN, VAMP3, VAMP8, VAPA, VARS1, VARS2, VASP,
VAT1, VAV2, VAV3, VCAM1, VCL, VCP, VDAC1, VDAC2, VDAC3, VHL, VIM, VPS13D, VPS35, VPS4A, VTA1, WASF1, WASF2, WBP2, WBP4, WDR1, WDR18, WDR26, WDR36, WDR5, WDR6,
WDR77, WEE1, WIZ, XAB2, XPO1, XPO5, XPOT, XRCC1, XRCC5, XRCC6, XRN2, YARS1, YARS2, YBEY, YBX1, YBX3, YES1, YME1L1, YTHDF1, YTHDF2, YTHDF3, YWHAB, YWHAE, YWHAG, YWHAH,
YWHAQ, YWHAZ, ZC2HC1A, ZC3H11A, ZC3H14, ZC3H15, ZC3H4, ZC3HAV1, ZCCHC3, ZCCHC8, ZFP91, ZFR, ZMPSTE24, ZNF24, ZNF326, ZNF346, ZNF512B, ZNF787, ZNG1F, ZRANB2, ZYX

Link: http://www.ncbi.nlm.nih.gov/gene/6189
